nucleoplasm
Gallus gallus, Gene Ontology annotations

That part of the nuclear content other than the chromosomes or the nucleolus.

Identifier: GO:0005654
Parent terms: is a cellular anatomical structure; part of nuclear lumen
Child terms with annotated genes: histone deacetylase complex (56); nuclear pre-replicative complex (1); transcription elongation factor complex (39); nuclear body (495); DNA replication preinitiation complex (7); histone methyltransferase complex (46); nuclear DNA-directed RNA polymerase complex (55)
Aspect: cellular component
Evidence codes: IBA biological aspect of ancestor; IDA direct assay; IEA electronic annotation; ISA sequence alignment; ISS sequence or structural similarity; TAS traceable author statement

Genes annotated directly (11):
- BCL6 (BCL6 transcription repressor): located in, IEA | is active in, IBA
- CCNA2 (cyclin A2): located in, IDA PMID:8282760; IEA
- EGR1 (early growth response 1): located in, ISA PMID:9501495
- FANCI (Fanconi anemia complementation group I): is active in, IBA | located in, TAS; IEA
- HNRNPU (heterogeneous nuclear ribonucleoprotein U): part of, IEA
- LMNA (lamin A/C): located in, ISS; IEA
- MAEA (macrophage erythroblast attacher, E3 ubiquitin ligase): located in, ISS; IEA
- NUP98 (nucleoporin 98): located in, IEA | part of, IEA
- SERPINB10B (serpin peptidase inhibitor, clade B (ovalbumin), member 10 B): located in, IDA (part of neutrophil; part of nucleate erythrocyte) PMID:8500553
- USP28 (ubiquitin specific peptidase 28): located in, ISS; IEA
- ZBTB14 (zinc finger and BTB domain containing 14): located in, IEA | is active in, IBA

Genes annotated directly: located in, IEA (1585):
PRMT5, NKRF, PHACTR3, ADRM1, A0A8V0XD43, DZIP1, MACROH2A2, INTS6, IL15, EEF1E1, BRD7, RAD21, POGZ, RASSF2, BRPF1, CRKL, ANAPC2, SUPT3H, NKX2-5, MED16, BRD8, NFIX, TP53BP2, SP3, BRWD1,
RBBP7, EFTUD2, DCAF6, BAHD1, UHRF1, CLP1, MLLT10, USB1, PHF20, GTF2I, SLTM, PUS1, PDS5B, GNL3, S100B, TCF12, ARPC2, C1orf106, PMS2, ABL1, ATOH8, ALKBH2, CUX1, FOXM1, DOT1L,
MCM5, ZMYND8, IP6K1, COIL, HOXC9, RTCB, PLSCR1, FAM46C, HDAC1, CHD5, WDR77, TAF8, INTS3, METTL3, MAPKAP1, PCID2, EXO1, RUNX2, SCAF4, GMEB2, CTR9, ATAD2B, RPA2, MINA, IRF8,
GSTCD, KMT5B, MMS19, NFAT5, MCM8, STK35, SOX8, NUDT15, EN2, DUSP4, A0A8V0Y8Z7, ELK4, AGL, RAB34, MUTYH, METTL10, AKT3, CDC73, MORC4, SLX4, DCAF17, EWSR1, MSH2, PDIK1L, NUP62CL,
SH3D19, TBPL1, ZNF7L, ORAI2, EAF1, SNAPC3, ASXL2, DHX33, TIMELESS, A0A8V0ZP47, DDX20, XPO5, SMU1, BUB1, CPSF7, POLK, ZC3HC1, COPS9, ATF6B, KLHL7, ADI1, PARP1, GTF2H1, CSTF1, BCL11B,
KDM4B, PHC3, PSMB4, TARBP2, BMS1, NXF1, XPOT, SIAH1, LOC107050992, HYPK, JUND, TRAF4, NFYA, RPL23, SENP1, RFC3, HIPK3, PTBP1, A0A8V0ZYL9, SNUPN, TBX3, SMARCAD1, ZBED4, PALM, NCAPH2,
COMMD1, PES1, ITCH, UBN2, NFKB2, KIF2A, POLN, PARPBP, CGRRF1, A0A8V0XUV6, GTF2A1L, PHF21A, NSRP1, ABTB2, MED19, ERGIC1, DTL, GABPB2, FEM1A, SPATA13, MASP1, HOXA3, OLFM4, ORC4, SETX,
RBPJ, ASPSCR1, BRD2, ADPRHL2, LDB2, EIF6, EED, BUD31, SUZ12, KLF7, PPP2R5C, UBR4, PPP1CC, NUAK1, XRCC4, ZMYM3, PHC1, PTPN6, SDCBP2, DNAJC9, NUTF2, EYA3, DACT1, HIVEP1, MYC,
LRRC42, ATXN1, RTF1, PSMD3, UBN1, PHF5A, NF1, PHOX2B, MEF2D, CHD4, FAHD1, C2orf49, JUN, GLRX2, TBL1XR1, CDK2, KLHDC2, MINDY3, NUP43, IKBKAP, PPM1H, C2orf42, FAM114A1, CHD9, DDX41,
HOXB1, NCOA3, NEPRO, POLR1E, RUNX3, PPM1D, NOL4, MCIDAS, SNIP1, DNAJB4, PKNOX2, CSTF2, GTF2IRD1, USP45, CDKL2, TAF4, ZC3H12A, RPL5, MICAL3, KIF23, ONECUT1, UPF3B, LOC121107581, NIFK, AUTS2,
ATOH7, SH3RF3, XPO4, MAPK3, BLM, TAF3, ANXA11, YAP1, NR1D2, SF3B6, IGHMBP2, JADE1, PAPOLG, MAPK10, MAX, HDAC2, PPARGC1B, CHAF1B, SOX10, CIPC, CCNDBP1, RRM2B, PPIL2, CDCA7L, HOXB2,
PIP5K1A, SFMBT1, RFC4, PPP2CB, IRF7, MRGBP, PIK3C2A, SOX30, BIRC8, GEMIN5, QSOX2, RBM18, RBM45, UPF3A, C1orf52, RPRD1B, PIF1, NEUROD4, FAM32A, INTS9, MAFF, TICRR, HECTD1, ECPAS, HOXA10,
SMCHD1, POU3F4, CHTF18, SMARCAL1, HOXD11, PM20D2, A1CF, VIRMA, TRIM33, NRCAM, FAM217B, PPME1, KLF11, S100A11, CASK, LOC107050103, A0A8V0ZNW6, BPTF, RAI1, CEBPZ, KANSL2, ZNF593, GCHFR, GRHL3, CDT1,
HOXC11, LOC107049672, DHX8, PTPN23, PRPF19, TIAM2, SRF, AFDN, PTTG1IP, DPH1, CBFA2T3, DR1, TLX3, PARP3, ORC5, FOXN2, RSL24D1, ELL2, CLSPN, RAPGEF5, POU3F2, FBXW7, IKZF3, MNAT1, TERF1,
HMGCS1, GLO1, SOX11, FBXO28, TBP, METTL16, MAU2, ATXN1L, NAP1L4, SKIL, THOC3, VHL, NCAPH, HIRA, PPP4R2, PHF10, AHDC1, OGFOD1, NCKIPSD, DCUN1D3, SLC34A2, RARA, BRCA2, PAX2, SUPT5H,
PRDM16, CDK14, BAG3, SMARCA1, ECT2, TRA2B, GTF3A, NEDD4, E2F3, PLEKHA1, RANBP3, GLTSCR2, RBM7, YEATS4, COPS3, SLC4A1AP, MED7, CCNT1, POLR3F, EXOSC3, PLCZ1, TAF1C, FOXJ2, HNF4A, ARB2A,
AFF3, BCORL1, RGS6, NSMCE1, PPP2R5D, LRWD1, SPRTN, MYF6, NR4A1, ESCO2, NEXMIF, MNT, SAP30, RRM2, IPO9, MED4, SMARCA5, CLOCK, MASTL, SNAPC1, RAD54L, HIPK2, ZNF609, NEK2, EP400,
POLE4, RFWD3, NOP58, SETD1A, YY2, IQSEC1, CELF2, METTL22, MYPN, ELAC2, RB1, GRHL2, SKP2, SSRP1, ALDH1A3, FANCF, PAPD7, TNIP2, WDR62, ZHX3, C2H8ORF76, STUB1, BTBD10, TAF9, LOXL2,
FOXA1, CXXC5, CHAF1A, TLE3, SAPCD2, IPO7, BRCC3, POLE2, COPS7B, FMR1, DYRK3, IRF2BP2, XRRA1, SH3BP5, SFPQ, EIF2AK1, A0A8V1AEV7, UBLCP1, TEN1, CENPI, EHMT1, SNRPN, UBR5, PRPF38A, DCPS,
INTS5, RBBP4, SMC6, ZBTB7B, LEO1, PHF12, H2AX, SNRNP200, TOPORS, MCMBP, FEM1B, MED29, ANKRD1, DFFB, ENY2, SRSF1, PER2, BRMS1L, ADARB2, MORC1, GATAD2A, NSA2, CDCA7, SRP19, MFAP1,
BCCIP, TET2, PAPOLB, HOXA11, TCF3, SCRIB, HBZ, CUL4B, APTX, RBM19, JADE2, ZBTB11, ADARB1, RNF34, PSME3IP1, HDGFRP2, TSLIG3B, CCNF, OGG1, MSH6, KMT2D, LEF1, UBE2Z, MCM3AP, SMC1B,
IMP4, A0A8V1ADS8, SMTN, RPP25, ACTR8, CENPP, RNF169, KHDRBS1, ITPR3, MYBL1, UBA6, PPP6R3, MMS22L, FEZF1, LIMD1, SMARCD2, KDELC1, SECISBP2, STK40, DNAJB6, AKNA, CBX2, SYCE2, ONECUT2, PGBD5,
ZNF148, STK11, GCH1, NUP50, LOC101748706, EP300, AKIRIN2, CAMK4, SALL1, GSG2, HLF, CIAPIN1, RAB3IP, THRAP3, SCNM1, RALYL, MRI1, PRIMPOL, RBFOX1, GCC2, BLZF1, NUF2, ALOX5, LGALS3, SDCBP,
HIVEP2, BAP1, SIRT2, LOC107050760, RBM11, A0A8V0XX09, RBM15, ANKRD17, ALKBH1, UACA, NMRAL1, CIAO2B, SCEL, POLQ, PCGF3, CUL3, WT1, RRAGD, TCF7, UBA2, SMARCA2, CDK19, A0A8V0ZMJ5, HN1, ESPL1,
LMNB2, ALX1, SENP7, C23H1ORF109, ZNF335, CCDC174, PTPN14, FERMT2, CCNL1, DUSP12, A0A8V0YCN1, SRSF5, RAD17, KMT2A, TACC2, ETV5, WDR61, AAAS, POLR2A, UCHL1, AKAP8, NOTCH2, ATM, HDAC11, DEPDC1,
DNTTIP2, CUEDC2, UBQLN4, DUT, WDR27, RACGAP1, A0A8V0Z9W4, CAMKK1, NEDD9, FAAP24, RRAGC, TCEB3, PHF6, XRCC3, RTEL1, PARK7, KDM5B, NPAS3, TOP2B, RGCC, PKP3, MAZ, EXOSC10, CLK1, KLF8,
NFATC1, A0A8V0YFC0, PGAP6, PDXK, HOXB9, SOX9, AK9, CGGBP1, PCF11, DAG1, PHF11, TP53BP1, NFKBIE, HIF1A, A0A8V0YNK0, REXO1, ATN1, CBX8, INPP4A, HINFP, GTF2E1, RAD18, KPNA3, RORB, GTF3C2,
DRG1, WWTR1, SENP6, RACK1, FANCC, GPATCH3, BRAT1, THAP5, YOD1, MFAP3L, KAZN, RXRA, GINS3, SRSF10, WAC, MYT1, ATF2, PSMD14, ARID5A, MPLKIP, RNF168, FAN1, VPS37C, PRPF3, HNRNPKL,
ST7, MDM2, GATA2, CEP350, KRT8, ETS2, SIMC1, TBXT, ZNF207, NVL, LOC101747338, CABIN1, MMACHC, FAM193B, ZRANB1, ERCC4, WDR18, HSF2, LOC423693, RNF20, CDC2L1, CPNE3, CTDP1, NUCKS1, MYBL2,
ALAS1, CCNG1, SETD5, CCNH, HIC2, RFXANK, KDM2A, HTATSF1, ZFPM2, CENPU, FZR1, CAMKMT, EEF1D, PAX6, PRKX, FOXP4, TFEC, SYNCRIP, VDR, POU4F3, USP24, LTV1, USP39, NR5A1, PDCD6,
PRDM1, STAT1, GID8, LOC107048990, HSF2BP, PRDM8, PGLS, FNBP4, DNAJC8, NHEJ1, WDR33, LOC121107545, HOXB6, ZNF423, NCOA2, NRDE2, ETS1, DENND2C, BATF3, LCOR, DDX49, GPN1, DMTF1, SOX6, POLL,
ZNF395, KANSL3, OGT, GATA6, NUDCD1, IRF4, DACH1, DEAF1, SNRPA1, ANKRD11, KHDC4, TBX18, DDX5, BCOR, FUBP1, RNF8, ZBTB38, PRKAA2, SMC2, SP4, FBXO5, TFCP2, BRCA1, FOXP1, TTC37,
A0A8V0X885, HOXB13, CAPG, IPO5, ATAD2, POLR3A, FOSL2, USP4, TMEM250, NF2, ZRANB2, RCC1, ELF2, NFATC3, WDR12, ICE2, ZNF639, CERS3, ALKBH8, ARNT2, STAU2, SMCR8, PLPPR1, PUM3, ARFGEF1,
WASHC4, EDC4, SYAP1, HOXC8, SMG1, FOXA2, TRAIP, KDM3B, A0A8V0XY91, HIPK1, NMRK2, U2AF1, RBM15B, RALBP1, WDR26, MTF2, LYST, TSHZ3, MYCL, MEF2A, ZNF438, CTDSP1, PCGF5, ZNF521, TXNRD3,
FANCE, VPS37A, CEBPA, XRN2, ING3, ANLN, PPP2R3C, SFR1, NEK11, TSNAX, PRPF6, LANCL2, ATXN7, FOXP2, UROD, ERCC6, HDAC10, CSRNP1, SPATA4, PIM1, SH3BGRL2, GTF3C1, POLR3E, ANKRD61, A0A8V0Y811,
CBLL1, FAM129B, ZHX2, RCHY1, RMI1, CPNE1, PPID, RUNX1, MAPKAPK2, SCAF11, ZFP91, ZMAT5, CDC14A, ZNF622, PAK1, INO80C, NFKB1, TRRAP, NEU3, KIN, MAD2L1BP, ZBTB10, TRAPPC12, CDC40, CDK12,
PPRC1, RBM10, A0A8V0ZU65, NCOR2, KLF5, CDK5R1, CGAS, CIB1, PINX1, CIZ1, UHMK1, NAIF1, RSF1, LOC107051449, ORC2, NDC80, PSMB5, KDM2B, DCAF7, CHD7, CELF4, E4F1, RCJMB04_19n18, CACYBP, FBXO45,
ARNT, GPER1, KRR1, PRDM5, GLI1, VWCE, GTF2A1, DDX11, TM7SF3, MBD5, LOC426385, WBP2, HOXA6, SERTAD4, RBM26, RDH14, DIMT1, HPSE, NKX3-1, TOX2, BTBD11, XPO1, LYRM1, EPB41L2, NCAPD3,
LARP7, GSS, MAB21L2, POLA2, RBM38, BNC1, ZPR1, RBL2, LOC101748987, TLK1, DDX21, PSIP1, PFKFB3, SAP30BP, CCDC160, HNF4G, CTCF, STAG2, ZNF346, HOXB3, DCLRE1B, ATF4, HNRNPA3, CBX5, SMARCA4,
AEBP2, DNMT1, BCL11A, STRADB, NOL4L, GMNN, MYOD1, LMNB1, EXOSC8, ORC3, NR3C1, MYF5, NFIB, WEE2, A0A8V1ANK8, TLE1, REST, CHD6, FEM1C, CENPO, CENPA, AFF4, PIN4, CC2D1B, TIMMDC1,
TP73, NXT2, LOC101750560, XPO6, HIF1AN, FOXK1, MED15, DNAJB1, VGLL1, ZBTB33, PDS5A, SMARCB1, TDRD3, TGIF1, CAND1, MDN1, VRK1, MYSM1, NMD3, MCM2, GLYR1, BTAF1, UBXN7, SRSF3, WBSCR22,
TWISTNB, CMTR1, POLR1C, LSM11, NECAB1, BRD3, POLR2F, HDAC3, CRY1, SKIV2L2, RNF14, SESN1, RBM14, BACH2, SF3A1, TOP3A, SMAD6, UBQLN1, POLE, SMOX, CDC27, TET1, FEN1, HSPB8, GATAD1,
ITGB1BP1, SIAH2, CHMP7, HES1, CHAMP1, SCAF8, MED27, RBBP8, NABP2, TMEM94, TCFL5, IKZF5, RPA3, CFLAR, AQR, TNIP1, SKAP2, MAF1, HNRNPR, APOLD1, MAPKAPK3, KLF9, ZBTB48, SRPK2, TOP1,
DBF4, SNRPC, CHD1L, PPP1R8, E2F6, NRG2, CTBP1, MYNN, SOX12, ZNF410, ZUFSP, TRIM65, THOC5, SSBP2, BARD1, BYSL, CCNK, ADD1, BOP1, CENPF, MED9, SMARCC2, NELFA, RFC1, SYNE2,
PTEN, NAPEPLD, U2SURP, ZC3H12D, PHF13, XRCC5, CCND3, NUFIP1, SPMIP6, RMND5A, GCAT, HDGFRP3, GTF2H3, PSMC1, ILF2, SMC3, DNMT3A, ETV7, SNW1, FMN1, NFATC2, NCAPG2, WDR43, WWOX, E2F1,
PRDM15, FLI1, TASL, SNF8, HCFC2, NRIP1, NR2E1, NAF1, WHSC1, MCL1, ACSS2, ZCCHC9, LIG3, MBD3, NOC3L, PRKCB, RNF7, NFX1, WDYHV1, TOPBP1, HORMAD2, TNPO3, NONO, NAV2, REXO4,
RP1-27O5.3, GUCY1A3, EXOSC2, RBM27, RAE1, FANCA, LOC121108097, DCAF1, CPSF4, FBXO11, DPF2, MOB2, ZFHX3, MYO5C, HOXC10, RAC1, NAALADL2, ERBB2, PRRX1, ADAR, TOX3, RFX5, KDM1A, LOC101749377, APOBEC2,
SATB1, ADK, FOXK2, PAK2, SF3B3, JAK2, MIOS, LOC121111906, PPIL4, TRIM28, POLA1, GLIS1, URI1, ZGPAT, SBDS, TMA16, NOP14, TRIM24, MCTP2, SURF6, SS18L1, WHSC1L1, SIVA1, ING4, FANCM,
DIS3, HNRNPM, TDG, ZNF462, H1-0, DND1, TAF4B, NEK1, SRPK1, STK4, E2F5, HELB, ARID3A, BBX, RLIM, ZNF367, DNTTIP1, COMMD10, POLD1, ITSN1, NEIL2, UBE2O, PPARG, PLEKHG1, TEX10,
TTLL12, RTRAF, TCF20, KPNA2, A0A8V0ZNI0, FAM131B, HOXB7, PRDM2, NR1I3, GATA3, CENPH, AP5Z1, SPRED1, RBX1, HMGB2, MED28, RIF1, ELK3, ORC6, TNRC18, HOXD3, DOK7, PRMT7, SUPT7L, ESR2,
RERE, VEZT, NFRKB, PROX1, MYCBP2, PSMC3IP, PLEKHA7, FBXO7, STRADA, CNDP2, TADA1, PSMA1, GPS1, RAN, STK39, PKP2, FRK, RAD50, MYOG, MDFIC, PBXIP1, OLFM2, CDKN2AIP, PLRG1, CNOT7,
RAB33A, E2F7, NPAT, ZEB1, ZEB2, PLAG1, KMT2C, CDKN1B, IKZF1, DUSP26, TADA3, E2F8, BCL9L, ZNF687, TERT, GMEB1, DHX36, INTS11, RPRD1A, A0A8V0YYM3, SMAD5, CBX1, ATR, KLHDC3, CAMKK2,
CDK6, MLLT3, EZH1, PARP11, MAP3K2, PCIF1, RNH1, RECQL5, C9orf78, A0A8V0YVC0, DNMT3B, PPP1R19B, RPS2, BANP, L3MBTL3, DGCR8, UBE2E1, RTFDC1, FOS, TSEN2, STOX1, TRA2A, BRD9, PTPA, TRIM8,
AXIN1, MEIS1, LSG1, IWS1, UPP1, THOC1, LACTB2, PRC1, SCAPER, LIG1, MAMLD1, MKL1, EAPP, NSD1, PTPN2, PRR7, PRIM2, CTNNBL1, L3MBTL1, AMMECR1, CLK3, PAK6, ARHGAP22, SREBF2, TSN,
NSMCE4A, MSL1, TCF7L1, NFS1, BAZ1B, PRDM10, MIDEAS, JARID2, RBM22, NSMCE2, SETDB1, JAZF1, ZNFB3, RIOX1, TCERG1, SMARCE1, GABPB1, IPO11, PPP1CA, NSUN5, DNAJC7, PARP9, GMIP, MED21, DLD,
MCRS1, NCAPD2, UIMC1, POLR2H, ELP4, NFIA, GTF3C6, KMT2E, PAF1, DCLRE1C, MXI1, RBM17, HNRNPK, SHLD2, SRA1, INO80, ECD, ELP2, PSMB2, KDM4A, CDKL1, PRDM14, XPC, NABP1, NKTR,
CREBRF, SUDS3, DROSHA, TLK2, HAND1, NR0B2, PCGF2, TFAP4, HOXD9, HSPH1, NUB1, CASP6, KDM3A, MKLN1, POLR2E, TRIP12, CREBBP, PHAX, ZMYM2, DUSP10, COPS8, QKI, TXK, CEBPB, MAPKAPK5,
NHLRC1, STEEP1, NELFE, ZBTB18, NR2C2AP, SHOX, TSPAN2, RBM3, HNRNPA0, DUSP16, MCM10, NEIL3, ANXA1, VEZF1, USP1, FIRRM, PFKFB2, TTF1, AHR1A, LSM10, AHCTF1, LOC107049543, KANSL1, SPECC1, ZBED1,
MPHOSPH8, A0A8V0XAB0, QRICH1, ELF1, SF3B5, FAF1, ZC3H13, CACTIN, TCF7L2, TRIP4, NEK6, COMMD8, NUMA1, CPEB1, IP6K2, WDHD1, KCTD10, NME7, PHF20L1, SPAST, TDP1, CLNS1A, CERT1, GTF3C3, PSPC1,
NCOA6, ZRANB3, ARIH1, ATE1, EN1, POU3F3, SHC3, APLF, A0A8V0XVJ6, WDR4, CFAP68, ZZZ3, THAP8, RBL1, R3HDM2, RNF208, STN1, SV2C, PAX5, IRF2BPL, MBIP, ACTL6A, CELF1, GRHL1, MCM6,
ZBTB21, UBASH3A, TNIK, SERTAD2, C1orf174, THYN1, GSC, SPTY2D1, BCLAF1, ATRIP, SCRN2, TAF10, C5orf24, SIN3A, MED1, TRMT6, ZNF366, C8orf59, ELF3, SLU7, STAT3, ZMAT3, POLR2C, KIF20B, KDM5A,
TJP3, STAT4, KAT2B, CCNL2, NFE2L2, TPX2, PARP4, YAF2, SMNDC1, NAA40, PARG, PYGO2, CDC34, NEK7, FADD, TKT, HTT, BUD13, SOX5, FOXO1, RAI14, AK6, SMARCC1, TAF15, LYAR,
JPH1, FSBP, SERGEF, HRAS, UNG, SREBF1, MAP1S, A0A8V1A1Q0, DDX1, ASH2L, NEIL1, CBX3, NOL6, WBP4, SF3A2, A0A8V0YYC6, KPNA4, HNRNPUL1, UPF1, IKZF4, CEP164, TESK2, GTF3C5, NUP85, OTX2,
STAT6, HNF1B, KIF18B, SETDB2, WDR55, ZIC3, RNPC3, PHC2, COPS5, POLR2L

Genes annotated directly: is active in, IBA | located in, IEA (94):
- PIAS4 (protein inhibitor of activated STAT 4)
- NUFIP2 (NUFIP2, FMR1 interacting protein 2)
- PALB2 (partner and localizer of BRCA2)
- HNRNPDL (heterogeneous nuclear ribonucleoprotein D like)
- DTX3L (deltex E3 ubiquitin ligase 3L)
- PWWP2B (PWWP domain containing 2B)
- ZBTB34 (zinc finger and BTB domain containing 34)
- RPS6KB1 (ribosomal protein S6 kinase B1)
- NCOA5 (nuclear receptor coactivator 5)
- SETBP1 (SET binding protein 1)
- PIAS3 (protein inhibitor of activated STAT 3)
- CENPW (centromere protein W)
- LOC107054982 (zinc finger MIZ domain-containing protein 2-like)
- LIN9 (lin-9 DREAM MuvB core complex component)
- NOC2L (NOC2 like nucleolar associated transcriptional repressor)
- PCBP2 (poly(rC) binding protein 2)
- SMUG1 (single-strand-selective monofunctional uracil-DNA glycosylase 1)
- ANKRD12 (ankyrin repeat domain 12)
- ESRP2 (epithelial splicing regulatory protein 2)
- PPP1R36 (protein phosphatase 1 regulatory subunit 36)
- IBTK (inhibitor of Bruton tyrosine kinase)
- DTX1 (deltex E3 ubiquitin ligase 1)
- ZNF318 (zinc finger protein 318)
- CEP162 (centrosomal protein 162)
- HNRNPD (heterogeneous nuclear ribonucleoprotein D)
- GRAP2 (GRB2-related adaptor protein 2)
- MGMT (O-6-methylguanine-DNA methyltransferase)
- WRN (Werner syndrome RecQ like helicase)
- SHQ1 (SHQ1, H/ACA ribonucleoprotein assembly factor)
- ALKBH3 (alkB homolog 3, alpha-ketoglutaratedependent dioxygenase)
- MTA2 (metastasis associated 1 family member 2)
- SREK1 (splicing regulatory glutamic acid and lysine rich protein 1)
- A0A8V1A9M9
- MIER1 (MIER1 transcriptional regulator)
- RPS6KA3 (ribosomal protein S6 kinase A3)
- SNRNP48 (small nuclear ribonucleoprotein U11/U12 subunit 48)
- MTA3 (metastasis associated 1 family member 3)
- ARGLU1 (arginine and glutamate rich 1)
- MAML2 (mastermind like transcriptional coactivator 2)
- OGFOD2 (2-oxoglutarate and iron dependent oxygenase domain containing 2)
- RPS6KA6 (ribosomal protein S6 kinase A6)
- ZBTB20 (zinc finger and BTB domain containing 20)
- RBM12 (RNA binding motif protein 12)
- NPM1 (nucleophosmin)
- TASOR (transcription activation suppressor)
- ZMIZ1 (zinc finger MIZ-type containing 1)
- ESRP1 (epithelial splicing regulatory protein 1)
- RAD23A (RAD23 homolog A, nucleotide excision repair protein)
- PPP4R3A (protein phosphatase 4 regulatory subunit 3A)
- TARDBP (TAR DNA binding protein)
- MINDY2 (MINDY lysine 48 deubiquitinase 2)
- RNPS1 (RNA binding protein with serine rich domain 1)
- RNASEH2B (ribonuclease H2 subunit B)
- ZNF131 (zinc finger protein 131)
- RPS6KA5 (ribosomal protein S6 kinase A5)
- SART3 (squamous cell carcinoma antigen recognized by T-cells 3)
- OARD1 (O-acyl-ADP-ribose deacylase 1)
- LOC426615 (mesoderm induction early response protein 3-like)
- NICN1 (nicolin 1)
- SIRT1 (sirtuin 1)
- MINDY1 (MINDY lysine 48 deubiquitinase 1)
- HNRNPAB (heterogeneous nuclear ribonucleoprotein A/B)
- HEXIM1 (hexamethylene bisacetamide inducible 1)
- RPS6KA1 (ribosomal protein S6 kinase A1)
- CMIP (c-Maf inducing protein)
- MIER2 (MIER family member 2)
- HOXD4 (homeobox D4)
- MTA1 (metastasis associated 1)
- CHCHD1 (coiled-coil-helix-coiled-coil-helix domain containing 1)
- PPM1G (protein phosphatase, Mg2+/Mn2+ dependent 1G)
- MBNL3 (muscleblind like splicing regulator 3)
- DTX2 (deltex E3 ubiquitin ligase 2)
- RAD23B (RAD23 homolog B, nucleotide excision repair protein)
- MAML1 (mastermind like transcriptional coactivator 1)
- SH3RF2 (SH3 domain containing ring finger 2)
- MYCT1 (myc target 1)
- SAAL1 (serum amyloid A like 1)
- TRIM45 (tripartite motif containing 45)
- FAM124B (family with sequence similarity 124 member B)
- GPATCH11 (G-patch domain containing 11)
- MLLT11 (myeloid/lymphoid or mixed-lineage leukemia; translocated to, 11)
- MIER3 (MIER family member 3)
- TRMT10A (tRNA methyltransferase 10A)
- FAAP100 (Fanconi anemia core complex associated protein 100)
- NASP (nuclear autoantigenic sperm protein)
- ITGB3BP (integrin subunit beta 3 binding protein)
- ARID1A (AT-rich interaction domain 1A)
- PPHLN1 (periphilin 1)
- RPS6KA2 (ribosomal protein S6 kinase A2)
- ZC3H4 (zinc finger CCCH-type containing 4)
- HNRNPH3 (heterogeneous nuclear ribonucleoprotein H3)
- HNRNPH1 (heterogeneous nuclear ribonucleoprotein H1)
- ARID1B (AT-rich interaction domain 1B)
- ASH1L (ASH1 like histone lysine methyltransferase)

Genes annotated directly: is active in, IBA (45):
A0A8V0X3P4, A0A8V0ZP65, A0A8V1ADT8, AKIP1, CENPN, DTX4, GFI1B, GRAPL, GRB2, GRSF1, HOXA4, HOXB4, INIP, LOC117654556, LOC121106446, MAML3, MBNL1, MYO16, NOLC1, NPM2, NPM3, OASL, PML, PMLL, PPP4R3B,
PROB1, PSME1, PSME3, RPS6KB2, SLA2, SPIN1, SPIN1L, SRSF11, SUGP1, SUGP2, TAF1D, TASOR2, TRMT10B, TRMT10C, YTHDC1, ZBTB17, ZBTB24, ZBTB26, ZC3H6, ZNF467

Genes annotated directly: is active in, IEA (4):
CASC3, KPNA1, MYG1, RNGTT

Genes annotated directly: located in, TAS; IEA (18):
DCLRE1A, DDB1, DKC1, ERCC3, FANCD2, LIG4, MRE11, MSX1, MYB, NBN, PCNA, POT1, PRKDC, RPA1, TERF2IP, TFAP2C, XPA, ZIC1

Genes annotated directly: located in, IEA; ISS (11):
- CPSF6 (cleavage and polyadenylation specific factor 6)
- DDX55 (DEAD-box helicase 55)
- EAF2 (ELL associated factor 2)
- FAM76A (family with sequence similarity 76 member A)
- FYTTD1 (forty-two-three domain containing 1)
- HSF1 (heat shock transcription factor 1)
- JMJD6 (arginine demethylase and lysine hydroxylase)
- MYO6 (myosin VI)
- RPS19BP1 (ribosomal protein S19 binding protein 1)
- TOP2A (topoisomerase (DNA) II alpha)
- ZCCHC8 (zinc finger CCHC-type containing 8)

Genes annotated directly: is active in, IEA | located in, IEA (5):
RAD54B, RNMT, UBE2I, MLXIPL, CDK7

Genes annotated directly: located in, TAS (22):
BRIP1, CDK1, CHEK1, DLX5, FOXD3, GBX2, GTF2H5, H2AC39, H4C37, LHX1, LOC101747587, MAD2L2, POLD3, Pou5f3, RAD51, REV1, RFC2, RPS27A, SOX2, TERF2, UBA52, XRCC6

Further genes annotated to more specific terms (274):
GATA4, SENP2, TENM1, COPS4, PNN, AKAP17B, SPOP, HDAC8, AKAP8L, SNRNP40, PRIM1, POU4F2, YARS, N4BP1, RFWD2, ELOB, MBD2, SRSF7, ALKBH5, TRERF1, PKP1, PAXIP1, ABITRAM, DGKZ, DAZAP2,
CASP8AP2, BRD1, CHFR, USH1G, SRP54, ZBTB32, ATRX, TAF11, PPARGC1A, SQSTM1, RBM25, FANCG, PRPF18, N6AMT1, TAF2, MSX2, RREB1, CFDP1, AMER3, PRCC, ING1, PATL1, ELL, SLC5A8, CDK2AP2,
HP1BP3, FEV, SAP130, LOC428778, STK17A, THOC7, NCOR1, CWC22, LOC121112994, PPIH, NFKBIZ, MCM3, NUDT21, MYO1C, SRSF2, CDK13, ABRAXAS1, HSF4, GTF2A2, LOC107050721, ARL6IP4, CRAMP1, C6orf106, TENM2, CWC25,
RNF6, DGKQ, WDR82, AKAP17A, SUPT6H, KAT2A, HSBP1, SUMO1, TWNK, MGA, CWC15, RCOR1, PRPF4B, HABP4, ELOF1, INTS7, TCP11X2, SARNP, RNF111, MAPK14, A0A8V0ZKV7, BOD1L1, A0A8V0YCN8, RBBP5, A0A8V0X772,
SMG7, KAT6A, UNC45A, PPIG, MTOR, TENM3, SBF1, SNRPB2, OIP5, GTF2F2, RFXAP, SRRM1, TAF5L, GLIS2, PHF19, TGS1, PPIE, BECN1, SUMO2, MKL2, RNF4, AMER1, LPXN, BHLHE40, PLCB1,
DDX42, ACTR6, TCIM, WDFY3, RSRC1, BAZ2A, RADX, BNC2, HBP1, HDAC9, NOCT, ZNF541, IQCH, A0A8V1ALD4, PPWD1, POLR2D, GLI3, RCOR3, SIN3B, DDX17, ZNF830, SYF2, CLIC3, PSKH1, DPY30,
SRSF5A, NR1D1, CRNKL1, WDR5B, TUFT1, HMBOX1, ARNTL, ADAMTS4, BCAS2, MSANTD1, FAM60A, POLR2J, RBBP6, RBM23, TBLX1, SDE2, SRSF7L, DHX15, API5, LOC100859276, PLXDC2, HSPB3, SRSF6, PRPF4, PPP1R16B,
HDAC7, ZC3H14, UBOX5, LOC107050768, ANGEL2, A0A8V0X2U4, USP7, AR, TAF7, ZNF451, CIITA, WRAP53, ATMIN, GEMIN2, ASCC3, FYTTD1L, LAS1L, A0A8V0X2U7, A0A8V0XW40, TP53INP2, ZC3H11A, EIF4A3, PPARA, MESDC2, YLPM1,
BMP2K, BASP1, PRPF40A, GINS1, ZIC2, PSME4, GEMIN4, TPP2, TAF1, SMC4, ZNF821, ZC3H18, GFI1, CDK9, SRSF4, ANP32E, HDAC4, CSNK1A1, FAM76B, TDP2, TOE1, SMN, GTF2H2, RSBN1L, LOC421892,
PARK2, MKNK2, CIR1, PIAS1, NAA15, CRY2, RMI2, SMURF2, IKBKE, POMP, DDX46, OCLN, PARN, ZNF106, CCNT2, GCNT1, STAP1, SUPT4H1, GTF2E2, MAGOH, KLHL20, FAM107A, TP53INP1, TENM4, MBD4,
ISY1, PNISR, DYDC2, SIRAL1, SUMO3, TELO2, USPL1, GRK5, FRG1BP, LOC100858386, TAF12, SF3B1, NR2F6, SMC5, POLR2I, LHPP, TIA1, TRIM37, FOXO4, VPS72, MEF2C, RGS14, FTO, TFIP11
